Set: oxidoreductase activity, acting on peroxide as acceptor
Species: Homo sapiens
Database: Harmonizome dataset GO Molecular Function Annotations
Description: Catalysis of an oxidation-reduction (redox) reaction in which the peroxide group acts as a hydrogen or electron acceptor. (Gene Ontology, GO_0016684)
Link: http://amigo.geneontology.org/amigo/term/GO:0016684
Set type: molecular function
Association: gene-molecular function associations from curated gene annotations
Measurement: association by literature curation

Genes (40):
TPO, ALOX5AP, MGST1, IYD, DUOX1, GPX8, DUOX2, GPX2, EPX, PRDX6, TXNDC17, GPX5, GPX7, CAT, PRDX2, MGST2, MGST3, PTGS1, GSTZ1, GPX3, PRDX4, GPX6, PXDN, PRDX1, MPO,
HBB, PTGS2, GPX4, LPO, CLIC2, PXDNL, CYGB, GSTT1, PRDX5, PARK7, GSTK1, LTC4S, GPX1, PRDX3, IPCEF1
